Organism: Homo sapiens
Source: DisGeNET, all sources
Class: Finding

Score 0.1 to 0.3 (10):
CDKN1A CDKN1B CDKN2B CDKN2C GCK GLUD1 HADH INSR LMNA MEN1

Disease: Fasting hyperinsulinemia
UMLS: C1864954
